GO term: rRNA import into mitochondrion
Species: Canis lupus familiaris
Database: Gene Ontology annotations
Description: The process in which a rRNA, ribosomal ribonucleic acid, transported from the cytosol into the mitochondrial matrix.
Identifier: GO:0035928
Parent terms: is a RNA import into mitochondrion; is a rRNA transport
Aspect: biological process
Evidence codes: IBA biological aspect of ancestor; IEA electronic annotation

Genes annotated directly (3):
- MRPL18 (mitochondrial ribosomal protein L18): involved in, IBA; IEA
- PNPT1 (polyribonucleotide nucleotidyltransferase 1): involved in, IEA
- TST (thiosulfate sulfurtransferase): involved in, IEA
